greb1
Homo sapiens, Harmonizome dataset GeneRIF Biological Term Annotations

Set type: biological term
Association: gene-biological term associations from literature-supported statements describing functions of genes
Measurement: association by literature curation

Genes (14):
CHD1 ESR1 GREB1 GUCY2C IL6 MIR26A1 MIR26B NR5A2 PTPRN RAD54B STAT3 TGIF1 TMCO5A TOB1
